Set: Primary Progressive Nonfluent Aphasia
Species: Homo sapiens
Database: Enrichr library DisGeNET
Set type: genes associated with a disease
Resource: https://www.disgenet.org

Genes (10):
- MAPT (microtubule associated protein tau)
- PSEN1 (presenilin 1)
- TREM2 (triggering receptor expressed on myeloid cells 2)
- TARDBP (TAR DNA binding protein)
- TMEM106B (transmembrane protein 106B)
- C9orf72 (C9orf72-SMCR8 complex subunit)
- APOE (apolipoprotein E)
- CHMP2B (charged multivesicular body protein 2B)
- GRN (granulin precursor)
- VCP (valosin containing protein)
